th-1 cell line
Homo sapiens, Harmonizome dataset TISSUES Text-mining Tissue Protein Expression Evidence Scores

Set type: tissue
Association: protein-tissue associations from automated text-mining of biomedical literature
Measurement: association by text-mining

Genes (18):
- FGL2 (fibrinogen like 2)
- AADACL3 (arylacetamide deacetylase like 3)
- CDR1 (cerebellar degeneration related 1)
- IL4R (interleukin 4 receptor)
- STAT6 (signal transducer and activator of transcription 6)
- TYK2 (tyrosine kinase 2)
- DNMT3A (DNA methyltransferase 3 alpha)
- STAT4 (signal transducer and activator of transcription 4)
- CD4 (CD4 molecule)
- JAK3 (Janus kinase 3)
- IL4 (interleukin 4)
- DNMT3B (DNA methyltransferase 3 beta)
- LTF (lactotransferrin)
- IL2RA (interleukin 2 receptor subunit alpha)
- JAK2 (Janus kinase 2)
- IL1B (interleukin 1 beta)
- SELP (selectin P)
- CREB1 (cAMP responsive element binding protein 1)
